# H3K27me3_Brain Anterior Caudate

Organism: Homo sapiens
Source: Harmonizome dataset Roadmap Epigenomics Histone Modification Site Profiles
Set type: histone modification site profile
Association: gene-histone modification site profile associations by modification of histone near gene in cell or tissue
Measurement: histone DNA-binding by ChIP-seq

Genes (733):
HMGCS2, CLDN7, SNAI2, TDRD10, RXRG, SERPINE1, COBLL1, PRSS50, RGS7, CA5B, CLDN5, GFRA3, IL20, DEFB123, OR7C1, MIR548Q, SLC30A3, TTYH1, USP26, ADAM8, IFNA6, FRMD3, ADGRD2, CD96, STEAP3,
CHRDL1, CLDN18, GPRC5A, NHLH2, HPSE, BIRC7, ABCA12, ZNF729, DNAH14, ATP1B2, H2AC12, KIAA1755, FIGLA, HCN1, BEST2, TERT, MIR1-1, FAM184B, SCUBE2, ENTREP2, GABRQ, FEZF2, VEPH1, MIR518E, MIR31HG,
FCGBP, GRIA1, ADCY4, SLC9A3, MTMR8, PDLIM1, SCGB3A1, CRHR2, SBSN, PLPPR4, PF4V1, LCE3D, STEAP4, PHLDA2, BEX2, DMGDH, ESX1, ADAMTS9, CALCB, SLC8A2, PRSS55, PPP1R1A, CD207, SGCZ, HEY2,
CLEC2L, GRHL3, TMEM125, GLDC, ARHGEF6, TNNT2, AMBP, GFI1, KIRREL3-AS3, CMTM8, AIFM3, TBX20, COL4A1, RGS7BP, CPZ, BTBD17, OR51F2, PLIN4, ZP4, MIR203B, CPT1C, ISM2, TRIM29, LBP, LRP2,
CAMK2N2, MIR4291, CPNE5, MIR379, SCUBE3, IKZF3, NPFFR2, FGD3, SSTR2, IGSF10, EGFL6, BMPER, LINC00473, FLT4, BMPR1B, GNG8, SHE, LINC00421, PABPC5, KDR, GRIA4, CST1, CHIT1, USH1C, MFAP2,
PGGHG, C8orf34, FGF16, NFE2, LOC93432, MIR10A, FOXI3, SLC47A1, FAM216B, CCN2, PROB1, ATP1A3, LEP, LRRFIP1, LRAT, C2CD4C, CDK15, AQP3, CDH8, CCKBR, LILRB2, COL9A3, SP5, ARHGAP40, MTCL3,
KRTAP4-11, SLC16A12, LALBA, ROCK1P1, P2RX2, PODN, PNMA3, SCGB1C1, SERPINA10, SLC1A2, TCF24, DEFB135, MAB21L2, OR51T1, CNTNAP5, CST11, GRID2, CCDC80, RAMP2, SIRPB2, GRM8, MIR4533, CBFA2T3, LOC341056, GADL1,
ANPEP, DEGS2, SEC14L3, TSPAN33, HTRA3, GRIP1, GPC3, MRGPRE, COL24A1, SIM1, SGPP2, NPPC, DOC2B, CLDN9, CARD11, PALMD, BARHL2, PRSS33, MIR1253, TCHH, MLC1, MIR548A1, AVPR1A, LOC646268, RNF223,
OR2W1, ACAP1, RAB38, RASSF5, RHOH, RFTN1, GAL3ST4, ADAM19, NPPB, CCDC172, KCNJ3, CDC50B, TNS3, MIR3150A, SYT7, TMSB4X, LOC285768, COL4A2, AMER2, CER1, CTNND2, H1-7, CYP26A1, MAPK15, CDH7,
CNMD, KCNH8, MIR4488, TBX2, OXT, TTLL6, MS4A3, MIR3689D2, ZEB2-AS1, LOC286083, CAV1, CRABP1, EDNRA, MIR495, IKBKE, MIR3690, IGF2BP1, DEFB115, PIK3R5, SLFN12L, MIR3689A, LTK, CIITA, LOC646862, CHST8,
MIR4262, UCMA, LCE1A, MIR3689E, SHISA9, GDF7, MIR3689F, DYDC2, CNR1, CNTNAP2, IL17F, NPW, SLC24A3, TMEM233, PRG2, ANGPT1, TRPA1, LPA, IL20RA, HRH2, FOXL2, STON1, PDE1C, SLC27A2, CTAGE1,
FOXI2, RBP4, FBP1, PIK3AP1, GRM6, MYF5, KCNJ8, SHISA8, MAL2, TAFA2, ZBTB8B, C22orf42, LRRC3B, LBX1, C12orf56, CD300LF, OR5P2, NETO1, PTPRN2, ADAMTS5, FNDC1, GP5, PACSIN1, CCL16, PROSER2,
ACKR3, SLC6A20, ATP1B4, EFCC1, PTGS2, LOC401463, MUC12, ADAMTSL5, AHSG, STMN2, SHCBP1L, WT1-AS, CDHR5, LYN, MTUS1, SLCO5A1, SYPL2, VSTM2L, MIR663A, ZNF81, CMKLR2, MMP20, BASP1, TRMT2B, CNFN,
NCMAP, CLDN1, MIR4450, IL19, CRMP1, TWIST2, IRX3, FAM201A, MIR384, WNT3, MLNR, MIR1260A, LAMB4, CPXM2, MYOF, TMEM196, TLL1, SH2D1B, MOGAT3, CD177, KLK7, GSX2, CRB3, TUBB3, TAS2R9,
FSIP2, ETV4, GSG1L, TNFRSF1B, KCNH7, ATP2C2, SPACA3, SLC15A3, KALRN, DPYS, GRIK5, NPTX2, LOC100190940, DPYSL3, CDH1, OR2W5, ZNRF4, KCNJ9, SIGIRR, ADGRB1, FOXL2NB, GIPC3, SFRP5, SPRR3, DAPL1,
ESRRG, NRXN1, LOC100288974, ANO3, DRD4, MROH6, F2RL1, BICC1, H4C2, GABRG2, HAP1, PTGES, CWH43, LOXL2, MMP9, NIPAL1, CHRNA2, KCNK9, MCC, LRRC8E, CHRD, PRLR, MIR655, FABP12, PTCHD3,
PFN3, DRD2, COL6A1, NCAN, ADAMTS20, EPN3, JPH1, GHRH, OR10G7, CFAP144, GUCY1B2, HBBP1, MYRF, SLC67A1-AS, GAL, OCLN, ALDH1L1, FLJ43879, RPL31P11, MIR378D1, RAD51AP2, LHX5, LGR5, ADAMTS19, SACK1H,
GJA10, MIR3689B, CHRM4, GRIN1, ABCB4, OR4D9, CASKIN1, ACSS3, MATN3, METTL21C, SNX31, NMRK2, PTH2R, ITGA11, ROR1, PAX1, PRM2, LRRC38, SLC26A8, IL36G, ARSJ, GHSR, WIF1, ATP2A3, CLEC1A,
RTN4RL2, CLDN4, MMP28, ATP6V0A4, MIR510, CD72, CDO1, WNT2, RHBG, TFAP2E, KCNAB1, DOCK8, RAB3C, C1QTNF4, CLCF1, UGT1A4, PNLIP, SPINK2, PDZRN4, MIR4320, LOC100129620, BPIFA4P, SLC44A5, PRLH, BAIAP2L1,
H2BC12, WNT9B, SLC6A11, CD5L, FETUB, KISS1, CMA1, DLK1, MIR105-2, ANKRD19P, TAFA3, AP1M2, OPHN1, KLHL35, NANOS2, SLC4A3, MIR34C, VEGFD, MPP1, FLJ22184, HR, ITGA1, FAM162B, ACSM6, TMEM277P,
ACAN, CDX4, MIR205HG, NKX6-2, LRRC55, H2BC13, HES1, RPS6KA6, PLSCR4, STON1-GTF2A1L, ADM2, SCN4B, E2F8, SH2D3A, ADGRE3, OLFML2A, OR52L1, C6orf132, LOC653486, CHRNB4, MALL, MIR3150B, OR5AU1, BCL2L10, PJA1,
WNT9A, SLC24A4, DKC1, H1-4, H2AC11, OR51B5, PPM1N, SKOR1, HJV, MRGPRG-AS1, EPHB4, PRSS12, EFCAB13, CST13P, EMB, CLEC3A, GCKR, ZIC5, FAM20A, SPSB4, DCAF8L1, KCNV1, CHAT, TMEM130, CNTN6,
FNDC5, EXOC3L2, IL18RAP, LINC00619, CCR8, HES7, MAST4, LGALS17A, LOC440117, CASC15, WT1, CD1B, GPR88, PLPPR5, FBLIM1, BLNK, LAYN, KCNG4, CNGB3, SACK1B, ALOX15P1, SLC27A6, MIR4508, SLC6A1, BASP1-AS1,
GJB1, NMU, POU2AF2, FSD1, TGFBI, ESM1, IL1RN, MIR653, LMX1A, LOXL4, SCIN, S100A12, TIMP3, RPS6KA2, BMP7, H2BC11, PELO, ARHGAP25, TMC3, MIR34B, SELENOV, KCNIP4, EPHA3, ACE, LRRN4,
CLEC5A, LSR, LOC440461, PAX4, RSPO2, IGFN1, ACTL6B, CLEC4D, LOC392232, RBPJL, DUSP4, BSND, SDR9C7, LOC494141, ECEL1P2, SLC16A3, ADAM30, IGSF21, MRGPRF, SEMA6D, PCDH17, ADGRG7, SLC16A8, DNAH8, GRTP1,
KRTAP4-4, PRR35, EFEMP1, BCRP2, EGFL7, ITIH5, OR6X1, GNG13, THSD7B, TGFB1, CTRB2, MIR4464, DOC2A, KRTAP4-8, CSPG4, RGS22, FOXQ1, IL36A, CCR1, CYYR1, H2AC13, PABPC4L, FBN3, LRRC10B, OR6C4,
CD3E, PAK5, ACP7, OR1N2, CIDEA, IL31, ADAMTS14, FABP1, SRPX2, FAM170B, LRRC32, PRKCG, GRHL2, NWD2, DKKL1, VN1R10P, LOC283299, OR51G2, ADORA2B, RFX6, SERPINB13, GKN1, CT62, TIMP4, CLEC4GP1,
OFD1, OR1A2, TESC, PDGFB, SLC26A5, SH3RF2, GDF10, TRIM63, RDH8, ANKRD55, GABRA3, CERKL, SV2B, ITIH3, CLDN3, TP53AIP1, TLCD3B, SLC25A48, GALNTL6, LOC441025, RARRES2, NPY2R, DEFA6, CNTN4, FAT1,
RENBP, H2BC10, ANKRD34B, TTLL10, CEACAM6, GATA4, TSLP, NMBR, PTER, STAC, CTNNA3, ANKK1, ANKRD26P3, RASEF, GRM1, PADI4, SNORD32B, MIR1257, NRG3, CIMAP2, LOC100507389, ADGRL4, PGR, FHL3, KRTAP9-3,
PLEK2, FGD1, SIGLEC7, MS4A2, ANKRD63, LOC284798, ADAMTS7, OCA2
